# lipid droplet organization

Organism: Homo sapiens
Source: Harmonizome dataset GO Biological Process Annotations 2023
Set type: biological process
Association: gene-biological process associations from curated gene annotations
Measurement: association by literature curation

A process that is carried out at the cellular level which results in the assembly, arrangement of constituent parts, or disassembly of a lipid particle. (Gene Ontology, GO_0034389)

Genes (30):
- PLIN2 (perilipin 2)
- PRKAA1 (protein kinase AMP-activated catalytic subunit alpha 1)
- PPID (peptidylprolyl isomerase D)
- LDAF1 (lipid droplet assembly factor 1)
- RAB3GAP1 (RAB3 GTPase activating protein catalytic subunit 1)
- PNPLA2 (patatin like domain 2, triacylglycerol lipase)
- PLA2G4C (phospholipase A2 group IVC)
- PNPLA3 (patatin like domain 3, 1-acylglycerol-3-phosphate O-acyltransferase)
- PLIN3 (perilipin 3)
- CIDEC (cell death inducing DFFA like effector c)
- PRKAA2 (protein kinase AMP-activated catalytic subunit alpha 2)
- CDS2 (CDP-diacylglycerol synthase 2)
- KAT5 (lysine acetyltransferase 5)
- CIDEB (cell death inducing DFFA like effector b)
- PLIN5 (perilipin 5)
- TSPO2 (translocator protein 2)
- AUP1 (AUP1 lipid droplet regulating VLDL assembly factor)
- BSCL2 (BSCL2 lipid droplet biogenesis associated, seipin)
- RAB18 (RAB18, member RAS oncogene family)
- SQLE (squalene epoxidase)
- CIDEA (cell death inducing DFFA like effector a)
- FITM1 (fat storage inducing transmembrane protein 1)
- CDS1 (CDP-diacylglycerol synthase 1)
- SMIM22 (small integral membrane protein 22)
- ZFYVE1 (zinc finger FYVE-type containing 1)
- PPIA (peptidylprolyl isomerase A)
- SFI1 (SFI1 centrin binding protein)
- FAF2 (Fas associated factor family member 2)
- FITM2 (fat storage inducing transmembrane protein 2)
- RNF213 (ring finger protein 213)

Link: http://amigo.geneontology.org/amigo/term/GO_0034389
